Organism: Homo sapiens
Source: Enrichr library DisGeNET
Set type: genes associated with a disease
Resource: https://www.disgenet.org

Genes (10):
ALB, B2M, CD19, CD38, CXCL8, IL10, IL6, MYOM2, NCAM1, PCNA

Set: Plasma cell inflammation
